microRNA set: NONHSAG035493
Species: Homo sapiens
Database: miEAA, NPInter mature

microRNAs (7):
hsa-miR-23a-3p, hsa-miR-23c, hsa-miR-4458, hsa-miR-4500, hsa-miR-23b-3p, hsa-miR-130a-3p, hsa-miR-323a-3p
